Organism: Homo sapiens
Source: Human Phenotype Ontology gene annotations

Genes with this phenotype in their diseases (3):
- LBR (lamin B receptor): Greenberg dysplasia (OMIM:215140, 1/1)
- SLC26A2 (solute carrier family 26 member 2): diastrophic dysplasia (OMIM:222600)
- MGP (matrix Gla protein): Keutel syndrome (OMIM:245150)

Phenotype: Costal cartilage calcification
Calcification of the costal cartilages, which are bars of hyaline cartilage found at the anterior ends of the ribs which serve to prolong the ribs forward and contribute to the elasticity of the walls of the thorax.
Identifier: HP:0006646
Synonyms: Cartilaginous ossification of rib
Parent terms: is a Abnormal rib ossification; is a Calcification of cartilage
